GO term: nuclear chromosome
Species: Danio rerio
Database: Gene Ontology annotations
Description: A chromosome that encodes the nuclear genome and is found in the nucleus of a eukaryotic cell during the cell cycle phases when the nucleus is intact.
Identifier: GO:0000228
Parent terms: is a chromosome; part of nuclear lumen
Child terms with annotated genes: condensed nuclear chromosome (9); GINS complex (1); Swr1 complex (8); nuclear origin of replication recognition complex (3); perichromatin fibrils (1); epsilon DNA polymerase complex (3); Ino80 complex (7); Swi5-Sfr1 complex (2); Slx1-Slx4 complex (2); Set3 complex (2); nuclear replication fork (17); Rpd3L-Expanded complex (2); Sin3-type complex (5)
Aspect: cellular component
Evidence codes: IEA electronic annotation

Genes annotated directly (1):
- smarcb1a (SWI/SNF related BAF chromatin remodeling complex subunit B1a): located in, IEA

Further genes annotated to more specific terms (58):
rnf212 slx1b carm1 pold2 parp1 hormad1 mus81 ep400 wdhd1 vps72b ruvbl1 twnk setd5 brms1lb sfr1 mei4 swi5 tonsl rad50 pola1 ruvbl2 sycp1 srcap si:ch211-199g17.9 shoc1
ino80c slx4 pole smarcal1 sap130a tipin cpsf6 pola2 lrwd1 brms1la cfdp1 actr8 timeless gins4 orc3 pole4 vps72a rad9b rpa1 rad9a tfpt kmt2e anp32e sap130b pold3
pold4 phf12b nfrkb mms22l etaa1b orc1 pole2 ino80
